GO0003684 damaged dna binding
Rattus norvegicus, miEAA, miRWalk GO mature

microRNAs (6):
- rno-miR-30d-5p
- rno-miR-21-5p
- rno-miR-30c-5p
- rno-miR-30a-5p
- rno-miR-30e-5p
- rno-miR-30b-5p
